Organism: Homo sapiens
Source: Harmonizome dataset COMPARTMENTS Curated Protein Localization Evidence Scores
Set type: cellular component
Association: protein-cellular component associations by integrating evidence from manual literature curation
Measurement: association by literature curation

Genes (1639):
NSRP1, SPPL3, OPA1, FBL, ITGA8, CHST2, CHST5, CHST4, CHST6, BCL2A1, IGF2R, SLC36A1, ART1, CPEB4, CPEB3, CPEB2, ABAT, OPA3, AAAS, SIDT2, ABCE1, PRKAR2A, PRKAR2B, PHACTR3, VMP1,
NR1D2, TIMM44, RAD9A, ERGIC2, B3GAT3, B3GAT2, B3GAT1, CALM2, CALM3, SPG21, CALM1, GSDMA, GSDMC, DLGAP2, DLGAP5, C19orf12, FBXL14, OIP5, FBXL19, PTPN13, PTPN11, PTPN14, HLA-DQB1, HLA-DQB3, CAMKK2,
CHMP7, HOXA13, HOXA11, HOXA10, TDG, JPT1, ENTPD6, LRRC26, MPDU1, GCNT1, GCNT2, LPCAT4, LPCAT2, LPCAT1, DLEC1, PDK3, PDK2, EBP, PDK4, LNPEP, SEC61A1, PECR, DDIT3, DDIT4, ATP5F1C,
NPC1, RAB3GAP2, RAB3GAP1, DAG1, ETHE1, SGSM3, KDM1A, BTG1, SRD5A3, GGA1, GGA3, GGA2, FHOD1, FHOD3, PSMB7, PSMB6, PSMB5, PSMB4, PSMB3, PSMB2, PSMB1, NPM2, NACC2, NACC1, VPS13A,
BEX1, TMEM165, FOXN1, FOXN2, TAP1, TAP2, MACROD2, MACROD1, SELENOF, KRR1, PIMREG, SYCE1, DUX4L6, SLC18A2, SLC18A1, DUX4L9, PHAX, SUGCT, RAB33B, SLC17A5, SLC17A3, ITCH, ZNF300, STS, HOXB13,
PPP3CA, PPP3CB, RPL12, MTCH1, SYT1, SYT4, FUBP3, FUBP1, SAP30, SYP, SMPD1, SMPD3, BRIP1, PATL2, ENO1, ENO3, ANKFY1, OBSCN, MCL1, SORBS1, SORBS2, FBXO10, FBXO11, FBXO17, BCLAF1,
PLA2G6, PLA2G3, CCDC78, H2BC26, FKBP1A, MAP10, VGF, MAP1S, CCP110, RPL18A, EPB41L1, EPB41L5, ACSS2, ACSS1, WNT2, WNT1, AGXT, WNT4, PCNA, ZBTB7B, PCNT, ILF3, ILF2, BOK, PPT1,
NGLY1, LMX1B, OTULIN, TGS1, ANKS1B, ADAM10, HAGH, G3BP1, NDEL1, SHANK1, PCSK9, PCSK2, PCSK1, PCSK6, PCSK7, SAMSN1, PAXIP1, DCAF1, CDC34, UNKL, CCNA2, DIAPH2, DYNC1I1, VPS28, DYNC1I2,
SKA1, SKA3, SKA2, PPP1R13B, PPP1R13L, ATP7A, ATP7B, MPHOSPH9, MPHOSPH8, MPHOSPH6, MGA, ADSS2, GAS2L1, GAS2L3, GAS2L2, JPT2, ZW10, NUP107, TNNT1, CDC42EP2, CDC42EP5, CDC42EP4, ABI2, ABI3, ABI1,
TESC, PITPNC1, AOC2, IL26, CLINT1, AHRR, ADCY4, ADCY2, ADCY3, NUCKS1, XRCC3, XRCC2, XRCC5, XRCC4, XRCC6, ELAC2, MACROH2A2, ADCY10, KCNA5, OPTN, BHMT, FTL, MCCC1, ACACA, ACACB,
BACC1, CYFIP2, LHPP, HES1, BCL9, BCL6, BCL3, BCL2, CLMP, MTM1, SERPINB9, SERPINB8, CSNK1G1, SERPINB2, SERPINB5, SERPINB6, ELP6, ELP5, ELP4, ELP3, ELP2, SPRYD4, KLHDC3, ASXL1, ASXL2,
SPATA13, SPATA18, CPLX2, HFE, GPR143, CITED1, HIRA, RIN1, RIN3, WWOX, RIPK3, RIPK2, SRCIN1, MMS19, POU4F1, POU4F3, LINC01547, FBF1, RASA4, RASA1, RASA2, ACTN2, ACTN1, BEX3, ACTN4,
EZR, AMER1, ABLIM1, ABLIM3, ABLIM2, RAB6A, RAB6B, RAB6C, DAOA, GDI2, TFAP4, SPDL1, SPART, SPTA1, HGSNAT, CRYZL1, SERF2, NAT8, NAT2, NAT1, KYAT1, COX5A, COX5B, TMEM254, PPFIA4,
SLC35F6, SUPV3L1, TSPAN17, EAF1, EAF2, FOXF2, SYNCRIP, TYR, PDXK, ALG2, ALG3, PDXP, RTN1, RDM1, INMT, FECH, ADAP1, ADAP2, KLHL12, KLHL13, KLHL14, SLN, PHYH, NOTCH4, MEAF6,
NOTCH2, NOTCH3, ZNF655, RAPGEF5, RAPGEF1, RAPGEF2, POC1A, POC1B, SNRPD3, SNRPD2, SNRPD1, IFT43, GLDC, PC, GPHRB, GPHRA, EHMT1, MARK4, MARK2, IGBP1, TPD52L2, TPD52L1, WDR12, WDR11, WDR19,
USP9X, ZFP42, PLOD3, APEH, NKX6-2, KCTD13, CRCP, H6PD, SLC25A31, SLC25A32, TUBA1C, TUBA1B, TUBA1A, POMT1, AIF1, AGPS, STOM, LGALS12, SSRP1, GPC1, MPHOSPH10, NYX, NSD2, NXF2B, ALDH3A2,
ALDH3A1, EDC4, ANAPC1, ANAPC2, ANAPC5, ANAPC4, ANAPC7, PSMD14, PSMD11, PSMD10, PSMD13, PSMD12, NMI, EXOSC10, MOBP, MYLK2, MOB4, EEF1A1, GCHFR, MNDA, CEP43, CALY, CALR, CHPF, DHX29,
AGMO, RFFL, ZFHX3, RFC2, RAB27A, RAB27B, CYP2D6, SPRR4, SPRR3, TRIM9, TRIM8, PFN2, TRIM2, TRIM5, TRIM4, TRIM7, TRIM6, PPA1, NUP62, SIPA1, SSX2IP, PPAN, DCXR, NFYC, NFYB,
NFYA, SKIL, CYTH1, CYTH3, CYTH2, DPH3, SPAST, THRB, THRA, TAF4B, TLE5, AEN, PPP6C, CEP128, EIF4EBP3, CEP120, YBEY, SH2D1B, SH2D1A, PDHA2, PDHA1, ERCC6, MRPS17, CKMT2, CD247,
FMR1, CALCOCO1, CALCOCO2, RGS5, RGS6, RGS2, CDK2AP1, MLYCD, MRPS9, MRPS6, MRPS5, IFI35, IFI30, FAT1, LSM6, AKR7A3, H1-6, PLCD3, PLCD1, H1-3, H1-4, H1-1, H1-5, H1-2, GNMT,
CKMT1A, CKMT1B, BCL2L14, BCL2L11, BCL2L13, BCL2L12, GTF2H3, GTF2H2, GTF2H1, GTF2H4, ALDH1B1, SMARCC2, SMARCC1, BLOC1S6, BLOC1S1, NADK2, OCA2, YBX1, YBX3, STIP1, SDCCAG8, NCOA2, NCOA3, NCOA6, NCOA5,
RIF1, STARD3NL, SREK1, ERO1A, CDIP1, GUCY1B2, AP1S1, ERF, ERG, NSMCE3, NLGN4X, IDI1, IDI2, PGR, TRAIP, UBA52, DND1, BTG3, FANCG, FANCE, FANCC, FANCB, FANCA, HNRNPAB, FANCM,
FANCL, CA5B, CA5A, HNRNPA3, HNRNPA1, HOXA7, HOXA6, HOXA5, HOXA4, HOXA3, HOXA2, HOXA1, HOXA9, B9D2, HSPD1, CIAO3, FUT2, ATP10A, ATP10B, ATP10D, KRIT1, TRABD2A, SCRIB, TYMS, WWP2,
WWP1, PRTN3, CTSH, CTSK, CTSL, CTSO, CTSA, CTSB, CTSC, CTSD, CTSE, CTSF, CTSG, CTSZ, CTSS, AMMECR1, EMD, AFF4, AFF3, AFF2, WASHC5, UBA2, UBA1, PWP1, PHF20,
RPAIN, PNO1, GNS, RPAP2, JARID2, INSM1, TMEM33, NT5C1A, SDS, ANO10, POGZ, PEX11G, LYN, ACOT11, IP6K3, IP6K2, NR5A1, NACA, GATAD1, PDGFC, TP63, MARS2, CRHBP, FERMT2, CRNKL1,
TPTE2, USP6NL, USP10, USP11, USP16, USP14, USP15, USP18, USP19, UBAC2, SUPT5H, FXR2, CHCHD3, RPL7A, CHCHD6, CHCHD4, OVCA2, ZNF513, HNMT, TMTC2, TSPYL2, VWF, B4GALNT1, NDE1, NUDC,
GSTA4, GSTA1, GSTA2, GSTA3, DYNLT3, STRAP, UBL4A, KIFC3, DMRT1, PLPBP, AGAP2, BASP1, YWHAQ, YWHAB, YWHAG, FCRLA, FCRLB, CHST12, ROCK2, WNK3, PLD6, PLD1, RRP1, SCO1, RRP8,
ACSBG2, SCNN1A, TSLIG3B, ZNF750, SMIM14, HACE1, DBR1, PPIE, PPID, PPIC, PPIB, PPIA, FGF1, CAMSAP1, DCPS, PTHLH, DCP2, ATF6B, PDE7A, TDP2, PIR, AMT, RBM27, RBM25, RBM22,
EPHA5, EPHA3, ARL1, ARL3, ARL2, ARL6, RRM2, RRM1, ZC3H12D, TH, TF, MLXIPL, TXNL1, CYP3A5, SRSF11, SRSF10, ZFYVE21, SULT1E1, TPCN1, BBOX1, ARL13B, TICRR, RIPPLY3, SLC4A1, DCTN2,
DCTN3, DCTN1, DCTN6, DCTN4, DCTN5, RPS4Y1, KNTC1, PLCL2, MOB1B, TRAK1, ITGB1, ITGB3, AICDA, RAN, ALDH5A1, TEFM, RNASEH2A, RNASEH2C, RNASEH2B, MAOB, MAOA, NEIL1, NEIL3, HNRNPR, AHI1,
SNCAIP, C1QBP, HNRNPL, RCE1, UVSSA, ABCB7, ABCB6, ABCB9, GOLGB1, PMAIP1, SNRNP200, GADD45A, GADD45B, GADD45G, MAML2, MAML3, MAML1, HERC1, HERC3, HERC2, MKNK2, MKNK1, LRP2, LRP6, HLA-DOA,
HLA-DOB, STIM1, STIM2, ANTXR2, TBCCD1, MAP6, MAP7, MAP4, TEAD3, TEAD2, TEAD1, CAMLG, TEAD4, PTPN22, PTPN23, PLEKHF2, CHIT1, DAAM1, YY1AP1, MAPT, HLA-DQA1, HK2, HK1, MSRA, SUPT4H1,
TBX1, EED, MAPKAPK5, MAPKAPK2, PDHX, PDHB, SAMD8, SAMD9, FAM111A, SGF29, DROSHA, TTC21B, XBP1, FSHB, PEF1, AP5Z1, ARFRP1, KDM2B, PSMG1, TSLIG2, FOXM1, GDAP2, GDAP1, FAHD1, ILDR1,
CDCA2, CDCA7, CDCA8, RSF1, SPRED2, RELA, HDGF, KLK5, KLK6, KLK7, KLK8, TRIM6-TRIM34, COPS8, COPS2, COPS3, COPS6, COPS4, COPS5, FDFT1, CYP27A1, DDRGK1, NOAZFP, TEX10, CYP24A1, ZNF33A,
PATL1, MAD2L2, MAD2L1, GALNS, DYNLL1, DYNLL2, PRDM5, GPS1, GPS2, GLO1, TTC17, TTC19, RICTOR, EGR2, EGR1, INF2, ZEB1, OBSL1, KIF16B, CATIP, SFRP1, SFRP4, WAPL, CEMIP, LACRT,
AADAC, COL6A1, WBP4, KLK13, KLK11, MORF4, PCM1, MAD2L1P1, LRRK2, TGFB1I1, MRPL11, MRPL12, MRPL13, MRPL18, MRPL19, KDSR, SNCB, RNF126, RTRAF, NBN, NFKB1, NFKB2, RAB40AL, SIAH1, SIAH2,
PHLPP1, P2RX4, RMDN3, CALB1, DENND1A, DIS3, BAP1, SHARPIN, TUT4, PTGR1, MTUS1, CEP112, ADARB2, BPNT2, ADARB1, CHKA, CHKB, DST, DSP, HOPX, CAPZA1, TRPC4AP, CCDC77, RGCC, NFATC2,
RPL37A, AP2B1, GFER, CYP26B1, ALKBH8, VPS53, ALKBH7, ALKBH3, ALKBH1, THAP1, SNW1, NRIP1, VTI1A, VTI1B, CHERP, RBAK, TEKT1, TEKT2, FOS, KIAA0753, SAFB2, SEC14L2, UPF1, UPF2, IL1A,
KRT6C, COMT, IL15, PINX1, VPS26C, AEBP2, LTA4H, ZDHHC21, ISL1, AKR1B1, DNTT, ZNF148, MAGOH, SOD2, SOD1, TYSND1, INO80, NUP153, NUP155, MAPK3, MAPK1, BCOR, CREB3L2, SERPINA2, SERPINA3,
SERPINA5, FOXRED2, CTC1, ANP32E, ANP32B, ANP32A, HPSE2, ALMS1, CTCF, RASGRP2, RASGRP1, RASGRP4, HSCB, HCK, ZNF425, ZNF423, NEDD9, NEDD1, P2RY11, SFR1, RUBCN, DDHD2, RBMY1J, DAB2, RAB5A,
RAB5C, RAB5B, RAB29, CSRNP2, COX6C, BUB1, BUB3, NUPR1, ADSS1, NASP, OGT, TMEM138, FOXE1, FOXE3, SLC35H1, SLC35C1, CRHR1, CDYL, TCP10L, TECPR1, CDY1, COQ4, FCHO2, SKI, GEM,
RIC8B, DENND2A, PHF8, PHF6, PHF2, PHF1, RPS26, RPS27, RPS24, RPS25, RPS23, RPS20, RPS21, RPS28, RPS29, ATRX, CHMP1A, PREP, MIEN1, TMBIM4, TMBIM1, NOSIP, ENTPD4, ENTPD2, SNAPC3,
SNAPC2, SNAPC1, SNAPC5, SNAPC4, ODF2, STAMBP, CNTLN, TMSB4X, VHL, CDKN3, UBE2G2, CIAO2B, CEBPZ, SGPL1, APBB1, APBB3, WDR6, WDR5, WDR4, DIAPH1, COX6A1, COX6A2, POU2AF1, XRRA1, SNX33,
CHRAC1, TRIM55, TRIM54, RNASET2, CCNDBP1, NUS1, ATP6V1E1, HSD17B8, PRMT2, HSD17B1, HSD17B4, HSD17B6, ALDH3B1, ZNF219, PARD3, PSKH1, CEP192, TNFRSF25, HTATIP2, SLC29A3, SARM1, RFC5, RFC4, RFC1, CBX8,
CBX7, CBX6, CBX5, CBX4, CBX3, CBX2, CBX1, ACADSB, SHOC2, ERCC8, ERCC1, ERCC2, ERCC3, ERCC4, ERCC5, MRPS16, MRPS15, MRPS14, MRPS12, MRPS10, PFKM, PFKL, PRIMPOL, SNURF, THOP1,
CLEC4M, SSR1, SSR2, SSR3, SSR4, CASP8AP2, USB1, POU6F1, B9D1, HM13, PGK1, OXA1L, SLC12A4, DPM3, DPM2, DPM1, CHURC1, NIPBL, CKAP2, CKAP4, CKAP5, BCL2L1, ITSN2, TDP1, FAM193B,
MEFV, PCMT1, SLAIN2, CPA3, OS9, ARG2, ABL1, ABL2, TMED7, TMED5, TMED3, TMED2, TMED1, BAIAP2L1, HNRNPU, TMED9, HNRNPK, HNRNPM, HNRNPC, HNRNPD, HNRNPF, TADA1, TADA3, SRP54, KDM8,
SRA1, SPATA2, H4C3, H4C2, H4C1, H4C6, H4C5, H4C4, H4C12, H4C11, H4C9, H4C8, H4C13, PTRH2, HIPK2, GTF3C1, MFSD12, GTF3C5, GTF3C4, GAR1, ATAD1, TCIRG1, FRAT1, MTIF2, FAM20B,
AGGF1, EEA1, FXN, AHCTF1, ARL2BP, CHM, RINT1, SH3BGRL, PINK1, CAMTA2, CAMTA1, RPS6KB1, TRADD, RPS6KB2, ISY1, XAB2, ST6GAL1, ERO1B, SULT2A1, DCAF7, DCAF6, DCAF5, DCAF4, DCAF8, POLR3F,
POLR3G, POLR3D, POLR3E, POLR3B, POLR3C, POLR3A, POLR3H, HOXD8, HOXD9, HOXD4, HOXD1, HOXD3, MTPAP, FBP2, FOXJ2, LARGE1, CDK11A, SCRN1, TNP2, TNP1, RBCK1, SLC6A16, HMGCS1, HMGCS2, CALHM1,
HPN, FBP1, DELE1, DVL2, URI1, EEF1G, RPL8, RPL9, RPL6, RPL4, RPL5, RPL3, FEN1, SCX, ERMAP, TROAP, ITM2C, KLHL42, PAXBP1, RPL7, APAF1, BRWD1, PRM1, PRM2, HOOK2,
HOOK3, HOOK1, MIEF1, MIEF2, BPIFB3, CAMK2D, CAMK2G, CAMK2B, WDR41, WDR44, WDR48, JAK2, NMRAL1, PRKDC, ACO1, MKRN2, TMEM67, MCAT, EMX1, PRKD1, PRKD2, PHETA2, PHETA1, ITM2B, KLHL41,
KLF6, KLF4, KLF1, KLF9, TWNK, REST, POU1F1, PHF21A, VPS25, MAP3K10, ZNF540, RARA, RARB, JAKMIP1, NMT2, PTGES3, PTGES2, SYF2, CCAR2, MRPS18A, MRPS18B, MRPS18C, MTREX, VPS52, DNAJC13,
DNAJC10, EPRS1, DNAJC19, EDF1, SCML2, NRM, NRL, NUP214, TPGS1, KIAA0319L, EVX1, EVX2, ECH1, HARS1, RAB22A, SALL4, SALL1, CYP1A1, CYP1A2, FIS1, ZMIZ2, NOP53, CYP2A6, PCP4, DHX16,
DHX15, LEPROT, DGCR8, RHOT1, RHOT2, DCLK2, NOX5, GET4, GCH1, CNKSR1, CNKSR2, TBC1D17, TBC1D14, HSPA1B, HSPA1A, ELP1, ZBED4, CACTIN, DKC1, PTGIS, CLTCL1, HSPA13, HSPA14, MXI1, PDE2A,
SCFD1, GCOM1, MEN1, OTUD7B, TTI1, AHR, STK38L, PKHD1L1, TADA2A, KIF7, AP3M1, CNOT12, LAPTM4A, DHFR2, ESYT1, ESYT2, ESYT3, CXCR2, CXCR4, MPLKIP, HHATL, GPBP1, CEP250, UHRF1, MTHFD2,
DSCC1, RB1, MAT2B, KNL1, PXMP4, CYP2C18, NUDT16, FHIP1B, FAM50A, AQP7, AQP4, AQP3, AQP9, MPV17L, GUCY1B1, ACTC1, DSN1, RACK1, SPANXC, FHL2, FHL1, PAWR, RAD51D, RAD51C, RAD51B,
GATAD2A, ARL4A, DNA2, SPOP, TP53BP1, TP53BP2, DARS1, GLRX2, S100A11, S100A13, S100A12, S100A14, S100A16, GRK4, GRK5, KLHL7, KLHL4, KLHL5, KLHL2, KLHL3, KLHL1, KLHL8, KLHL9, TNXB, SERPINB10,
SERPINB13, SERPINB12, BSCL2, GSTT2B, SYNE1, SYNE2, SYNE3, CAMKMT, OTC, AVL9, UBQLN2, UBQLN1, UBQLN4, DAPK3, DAPK2, DAPK1, ULK2, ULK3, SNTA1, ULK1, ZFPL1, UBL5, WHR1, STK11, GRB14,
HSD17B11, BMAL1, ARNT2, ZNRF1, ZNRF2, MYBBP1A, FLNA, TESPA1, PRKCSH, SAP30BP, PSMD8, PSMD4, PSMD7, PSMD6, PSMD1, PSMD3, PSMD2, NACA3P, RPGRIP1L, COPS7B, COPS7A, NAF1, KDM7A, CERKL, CEP350,
TUBB, HDAC1, HDAC3, HDAC2, HDAC5, HDAC4, HDAC7, HDAC6, HDAC9, HDAC8, CDT1, POLD4, CSTA, CMC2, CEBPB, CEBPG, CEBPE, MAP3K11, CRNN, CTNNA1, CTNNA2, ATP2C1, TFB2M, MAN1A1, MAN1A2,
HDAC11, HDAC10, IKBKG, SYNM, ZBP1, MGME1, ACSF3, RARG, RBFOX1, RSL1D1, POLE3, SYN3, DDX60, NLRC5, NLRC3, RAP1GAP, MALT1, DNAH17, NMT1, PTTG1IP, UBE2L3, PREX1, STT3B, STT3A, TUBA8,
RGS17, RGS14, ODF2L, ESRP1, HIF3A, MZT2A, MZT2B, PMM2, PMM1, ZNF703, ZC3H14, DHX8, DHX9, NUP98, XPC, NUP93, GTSE1, NSL1, MYO3B, DENND4B, SWAP70, PHLDA1, TRERF1, LRPAP1, SMAD5,
SMAD6, SMAD7, SMAD1, SMAD2, SMAD3, PLRG1, FYCO1, TCEA2, TCEA1, LEO1, MGRN1, RBMXL1, RHEBL1, CNTF, PNP, PNN, MR1, SHOX2, CHFR, RFX5, APP, RFX1, APC, IGFBP3, CYP2R1,
CYP8B1, TXNIP, MECOM, CLIC4, CLIC5, CLIC2, CLIC3, CLIC1, PUM3, CTCFL, CDC5L, SBDS, AP2A1, CLC, NSUN2, NSUN4, PAGR1, BRD8, BRD4, BRD7, BRD1, DMD, SEH1L, GAB2, VIL1,
PCTP, MPIG6B, ATAT1, AKIRIN2, AKIRIN1, ASAP2, OCRL, HILPDA, WASHC4, CALCRL, ANKLE2, CSNK1G3, SRRM1, SRRM2

Gene set: intracellular
The living contents of a cell; the matter contained within (but not including) the plasma membrane, usually taken to exclude large vacuoles and masses of secretory or ingested material. In eukaryotes it includes the nucleus and cytoplasm. (Gene Ontology, GO_0005622)
